Organism: Sus scrofa
Source: Gene Ontology annotations
Aspect: biological process
Evidence codes: IBA biological aspect of ancestor; IDA direct assay; IEA electronic annotation; ISS sequence or structural similarity

Genes annotated directly (7):
- F2RL1 (F2R like trypsin receptor 1): involved in, ISS; IEA
- HSPD1 (heat shock protein family D (Hsp60) member 1): involved in, IBA; IEA
- IL18 (interleukin 18): involved in, IDA PMID:10843730; IEA; ISS
- IL18R1 (interleukin 18 receptor 1): involved in, IBA; IEA
- IL1B (interleukin 1 beta): involved in, ISS
- TLR9 (toll like receptor 9): involved in, ISS; IEA
- ZP3 (zona pellucida glycoprotein 3): involved in, IEA; ISS

Genes annotated directly: involved in, IEA (29):
CCR2, CD2, CD244, CD276, CEBPG, CLEC7A, HAVCR2, IL12A, IL12B, IL12RB2, IL1R1, IL23A, IL23R, IL27, IL29, ISG15, ISL1, PDE4B, SCRIB, SLAMF1, SLAMF6, TICAM2, TLR3, TLR4, TLR7,
TLR8, TXK, WNT5A, ZFPM1

GO term: positive regulation of type II interferon production
Any process that activates or increases the frequency, rate, or extent of interferon-gamma production. Interferon-gamma is also known as type II interferon.
Identifier: GO:0032729
Synonyms: positive regulation of interferon-gamma production; up regulation of interferon-gamma production; up-regulation of interferon-gamma production; upregulation of interferon-gamma production
Parent terms: is a positive regulation of cytokine production; is a regulation of type II interferon production
Regulates: positively regulates type II interferon production
